Intracellular oxygen transport
Rattus norvegicus, Reactome, Enrichment Map gene sets

Identifier: 10186389
Note: members projected from human orthologs

Genes (3):
Mb Cygb Ngb
